# PMC3307061-onc2011301x21.xls-gene sets-Lim Luminal Progenitor Vs Stromal Up

Organism: Homo sapiens
Source: Enrichr library Rummagene signatures
Set type: gene sets mined from supplementary tables of open-access papers
Resource: https://rummagene.com/

Labelled up (117):
LARGE2 RCCD1 SWAP70 EIF4B PLXNA3 NDUFV1 HDAC9 PDCD6IP CHMP2A CCT6B HPS5 CNTNAP3B DGCR6 HAX1 LIN7B OR1S1 DUS1L CNTNAP3 MATR3 FANCL HDAC7 IARS2 KCTD3 NOA1 HIP1R
SLURP1 SH3GLB2 HERC3 TMEM17 SLC25A24 ATP5MC2 RRAGD HEATR5B SPTLC2 ARPC1A CDK5RAP3 CDC16 GGCX ATP5MJ GATD1 TRAF3IP2 SERAC1 APRT ACAA1 PEMT DPP7 CYFIP1 MRPS18B CYBA FAHD2B
SH3BGRL3 OR1S2 STRN SKIC3 ALDH4A1 ADD3 ASF1A EIF4EBP3 METTL9 TMCO4 MMS19 NMNAT3 TMEM62 RELCH SACK1F ZNF605 TMPO DDTL MGAT4A AGTPBP1 LRRC57 NIPSNAP2 TM4SF1 ACYP2 DGCR6L
MPND DDT TIMM21 JPH2 MRPS27 ZDHHC6 LNX2 DUT CCNC CNTNAP3C SPTBN2 KBTBD7 CPD AP1B1 PIGF PCBP4 ATP8B1 STX17 DSP ZDHHC8 GPAM ZFAND2B AGL TRIM29 PIGC
SPAG16 WDR1 CCAR2 TRMT13 LRRFIP2 KCNMB3 PRC1 ERLIN2 FAHD2A MRPL45 ZFAND1 PSMD10 MB NIT2 MRPL37 BCR DOCK7

Study: PMC3307061
